endoribonuclease activity, producing 5'-phosphomonoesters (GO:0016891)
Saccharomyces cerevisiae, YeastEnrichr library GO Molecular Function 2018

Set type: genes annotated to a Gene Ontology molecular function

Genes (21):
DBR1, DDP1, MRPL3, POP1, POP3, POP4, POP5, POP6, POP7, POP8, RAI1, RNH1, RNH201, RNH202, RNH203, RNT1, RPM2, RPP1, RPR2, SNM1, TRZ1
